# JUNB (JunB proto-oncogene, AP-1 transcription factor subunit)

Organism: Homo sapiens
Source: ChEA3, ReMap ChIP-seq library
Content: genes near the strongest ChIP-seq peaks of the factor, merged over experiments

Putative targets (1448):
FOS, RNASEH2A, PRDX2, MAST1, RTBDN, JUNB, MIR6794, MIR5684, MT-TG, MT-ND3, MT-TR, MT-ND4L, MT-CO3, MT-ND4, MT-ATP6, MT-ATP8, MT-TK, MT-CO2, MT-TD, MT-TS1, LINC01220, MT-CO1, MT-TY, MT-TH, MT-TC,
MT-TS2, MT-TN, MT-TL2, MT-TA, MT-ND5, MT-TW, MALAT1, MT-ND2, MT-TM, MT-TQ, MT-TI, MT-ND1, MT-TL1, BHLHE40-AS1, HOOK2, MT-ND6, MT-TE, MT-CYB, MT-RNR2, BHLHE40, MT-TV, MT-RNR1, MT-TT, MT-TF, MT-TP,
MIR5188, UBC, LINC01816, DNASE2, RNU6-927P, PCBP1-AS1, CLIC1, MSH5, MSH5-SAPCD1, KLF1, IER5, DDAH2, MIR3189, ACTB, NEAT1, DLGAP1-AS2, FASTK, LAPTM5, CXXC5-AS1, GCDH, GDF15, TMUB1, LRRC25, TNFRSF8, CXXC5,
RNU6-850P, KCNN4, H2AC7, MIR23A, H2BC7, MIR27A, H3C4, MIR24-2, AGAP3, SMG9, MIR612, H4C5, USP3, PTP4A2, DUSP1, NANOS3, AHNAK, MCL1, H2AC11, H2BC11, H4C4, H2BC8, H2AC8, SAPCD1, DLGAP1-AS1,
KLF6, H4C9, ADAMTSL4-AS1, LY6G6C, ZNF217, TNFAIP3, MIR6835, CDK5, SAPCD1-AS1, MIR3188, SLC4A2, JUND, RN7SL649P, HMGA1, PCBP1, LINC00656, PIM1, MPIG6B, RN7SL600P, MIR6088, ARID3A, AMN1, MIDN, SMIM29, CIRBP,
RN7SL473P, PTPN1, AKIRIN2, PPP1R15A, H3C6, LY6G6D, H2BC12, SMAD3, H2AC12, LY6G6E, GPR183, MIR3143, H4C2, H3C2, MIR4420, PMAIP1, SCARB1, LINC01132, SSBP4, LY6G6F, TBC1D17, CSRNP1, PNKP, H2AC4, AKT1S1,
TUBB, ABHD16A, MACC1, MIR6747, FOSL1, MDC1, ELOF1, ZNF627, MIR21, PLEKHA4, MIR4750, CIRBP-AS1, ASIC3, H2BC5, CDC42BPG, RNU4ATAC14P, VWA7, MIR4646, EHD1, IQCN, H2BC6, RNA5SP478, CCDC106, RN7SL466P, H1-4,
TMEM245, RHOF, LAMB3, LINC01089, HEXIM1, MAP3K14, DUSP10, ATP5F1D, SETD1B, KISS1R, CDC37, FURIN, RNA5SP443, GASAL1, PDE4A, IL21R, MIR548AC, H1-3, HDAC3, RELL2, TMSB4X, CLCN6, MIR4505, ACTR3, ZNF581,
FKBP5, H4C1, MTHFR, ZNF580, MIR6729, RHOH, CLDN6, H4C8, ODAD1, PIEZO1, RNU6-710P, SHB, CCDC9, PLCD3, FAM174C, EMP3, TNFRSF12A, ARHGAP26-IT1, RNU6-450P, MIR192, ST6GALNAC4, FLOT1, ACBD4, ICAM5, IER3-AS1,
EEF1G, NAPSA, DDIT4-AS1, DDIT4, MIR301B, MIR194-2, CDKN1A, PANDAR, H3C1, IL40, IER3, MIR130B, HBS1L, THOC6, CCDC85B, HCFC1R1, ICAM4, RNU7-45P, NQO2, LINC01011, R3HDM4, SIAH2-AS1, RNU7-11P, CASC19, FCHSD1,
ZFP36, MIR4659A, CNN1, SCYL1, RNU1-108P, SIAH2, VAMP5, CLDN9, PPP1R14B, VIM, LY6G5C, FOSB, SDF2L1, FIBP, TAGLN2, PTOV1-AS2, ZFP36L1, MIR4530, MIR4736, ID3, PIP5KL1, VIM-AS1, BBC3, B4GALT5, LY6G5B,
DIAPH1, KCNH2, FKBP2, H2BC3, U2AF2, BMF, MIR142, GPANK1, MIR623, TNFSF9, LINC02489, RN7SL353P, CSNK2B, CBARP, FCRLB, SLC67A1, LINC02569, PLCB3, MDC1-AS1, MIR194-2HG, CCR7, TMC6, SPEN, E2F2, RAB8B,
ARID1A, RMI2, G0S2, ST6GALNAC6, FSCN1, PTPN6, H3C3, DUSP12, C11orf68, MIR4257, DRAP1, MIR200CHG, CREB3L1, PHF19, TSPOAP1, AUP1, PLEKHG2, CREB3L4, BMF-AS1, IL10, SLC39A1, MYEOV, MIR181C, H1-1, RN7SL668P,
CDT1, F11R, SLC67A1-AS, PPP1R13L, CFLAR, MIR200C, RNU6-777P, H4C6, EHF, POLR1G, HTRA2, MIR181D, MIR1181, TMC8, LINC01977, RNU6-454P, RNU7-1, MIR141, FLOT2, JTB, HSP90AB1, MIR4749, ETFB, NOS3, TRIM69,
EEF1A1, RNU1-52P, GPR137, FES, SH3BP5, SOCS1, SNORD3J, PTPN7, NAGLU, C12orf57, FAM20B, RN7SL126P, NBEAL2, RNVU1-34, PTOV1-AS1, SLC29A1, RAB11FIP1, ZMYND8, LINC00870, CLDND2, RNU7-14P, MIR3945, GPR15, FTL, ADAMTSL4,
LINC02901, DOK1, SMIM14, IRF2BP2, CCDC116, CD58, ST7-AS1, ARMC12, PTOV1, ST7-OT4, RNU6-1281P, MIR6737, HNRNPF, C6orf47, PSAP, ST7, RN7SL200P, DPM2, FGR, OGFOD2, ST3GAL2, DQX1, DHRS13, LINC02255, DBP,
DUSP22, PUSL1, H2AC6, TRBV30, H2BC4, NRM, RNU7-186P, NT5DC4, NKG7, SLC38A2, MIR6883, ACAP3, EPS15, CCDC12, CIITA, CLIP2, LINC01063, LINC00963, YDJC, H2BC13, H2AC13, ABCB8, CBX4, TSPOAP1-AS1, MIR126,
MIR3945HG, GADD45A, RN7SL363P, PPP1R18, LINC01348, MYMX, H1-5, ESYT1, CTDSP1, MIR6727, LTA, ZC3H10, VAMP8, GGCX, STK40, H3C10, ATG9B, ZNF48, MIR6822, HEXIM2, GPR55, LINC01094, ICAM1, UQCRHL, MIR3190,
PIP4K2A, LDLR, CCDC88B, TPCN1, DRC10, H2AC16, MIR7846, PIGV, TNFRSF1B, IER2, POLD1, CRTC2, STX10, DNAAF3, POLD4, H3C11, MTFP1, RAB13, SCARNA12, LOXL3, BTG2-DT, MIR1260B, DNM1, BTG2, MAML2,
SLC6A6, LINC02397, CD70, CIZ1, H4C13, ERCC1, VEGFB, C6orf47-AS1, VARS1, SH2B3, MIR7155, RNF181, MIR6750, CBFA2T3, ECSIT, INAFM1, STAT5A, HES7, H2BC10, RHOG, ANO8, GSDMD, TRAJ22, GTPBP3, AFF1,
LMNA, SEPTIN1, TRAJ23, ODF1, TRAJ21, TRAJ20, TRAJ19, TRAJ18, TRAJ17, TRAJ16, TRAJ14, TRAJ13, TRAJ12, NME1, TRAJ24, LINC02574, NME1-NME2, RPL41, TRAJ11, MIR3922, MEF2D, MYL6B, RN7SKP241, TRAJ25, MIIP,
TRAJ10, TRAJ26, LSM2, MIR4451, CFAP45, MIR4259, RNU4-25P, RNF215, RN7SL470P, H3C8, SYT5, MIR26B, MED29, ANXA2R, MIR5189, NRROS, EPHA2, PIGX, RPL18, PAF1, TRAJ27, CYRIA, LINC01585, TRAJ9, HCG20,
MIR4284, NCOA7, TRAJ28, SPHK2, MIR4692, TH2LCRR, H2AC14, ANKRD33B-AS1, RN7SKP239, RN7SL329P, RNU6-564P, MEX3A, ARL6IP4, H2BC14, TRAJ29, VEGFA, TMEM14EP, HSPA1L, TRAJ30, EFHD2, HSPA1A, TRAJ31, TRAJ32, ITGB3, TRAJ33,
PPIL2, ATP6V1G2, MROH6, TNF, CDKN1C, GAPLINC, DENND4A, ZNF784, TRAJ7, RNU7-181P, TRAJ34, ZGLP1, CLN8, NUBP1, LSM4, ACP5, MATN1, FAM89B, RNU6-403P, CA11, PIK3R6, TRAJ35, ZNRD2, ZNRD2-DT, APRT,
ZFP36L2, TNNI3, RNY4P16, MYB, MIR3137, IGFLR1, ANXA1, EZR, RN7SL197P, CLCF1, PGPEP1, EHBP1L1, PTPRJ-AS1, TRAJ36, PLAT, BEST2, ZC3HAV1, RN7SL619P, FHOD1, MIR6881, EDN2, H1-2, NFKBIL1, REXO1, USP12-AS1,
IL13, TRAJ6, LINC01126, ABCB9, TRAJ37, LINC01160, LINC02265, RNU6-497P, ATP6V1G2-DDX39B, EZR-AS1, PSENEN, USP12, NAIF1, CAPN2, SLC25A25, MIR4732, ALOXE3, RN7SL811P, MIR5194, H4C7, IGF2R, INTS11, USP12-AS2, MIR3128, MIR4647,
MIR144, BCL3, MIR330, CPTP, CMBL, C2orf92, EML2-AS1, U2AF1L4, ACTR1B, RNU4-8P, PHB2, TEX14, SLC3A2, TLCD1, SNHG1, MIR451A, TRAJ38, EMG1, SH3BGRL3, VGF, SNORD25, DNAJC4, ARL8A, ARF6, SNORD26,
TRAJ39, IL19, TRMT112, PRDX5, HCG27, RAD51C, TRAJ5, SNORD27, MYL11, LETM2, NR1D1, SNORD28, DCP2, MIR6886, EGFL7, CTSW, MIR1207, RN7SL734P, HSD17B1, RNA5SP124, SNORD30, NSD3, FRMD8, SNORD22, FBXW7,
FBXL18, MIR4453HG, MIR4453, RNU7-38P, BCL7B, ISG15, H4C11, NABP1, TRAJ40, SUPT4H1, MIR5010, RPP21, NEK8, TBC1D10B, MIR6749, CFLAR-AS1, USP6NL, NAPRT, LINC01655, RPS27, DUSP5, ABHD8, TRAJ41, ZNF771, HSPA1B,
CTRC, SYNGR2, TPP1, RNU6-560P, DDA1, SNHG32, TNRC18, RNU6-390P, TRAJ42, H4C12, SACK1E, LIM2, TAF10, TSTD1, TRAJ4, HES4, SNORD48, GDI2, TPM4, SDE2, TRAJ43, B2M, HJV, WDR74, RNU2-2,
STX1A, RPS6KA4, RN7SL28P, PATL2, RN7SL513P, PRCC, RN7SKP175, FNBP1, RNU4-2, RNU4-1, LINC00880, TRAJ44, SLC43A3, TRAJ3, ASXL1, H3C12, MIR4666A, H2AC17, STAT3, RNU6-194P, ETS2, RNVU1-32, RN7SL174P, PER1, MTDH,
H2BC17, NRG2, MIR4645, GLB1, SNORD4B, CD69, TRAJ45, RABGAP1L, NDUFV2, TXNDC2, TBL2, LINC01762, BAD, ZC3H3, H2BC15, MAPKAPK2, LINC01556, TRAJ2, HES1, NAB2, SNORD42A, TMPPE, TRAJ46, SPMIP3, ADAM19,
H2BC26, RPS2, SNHG9, EFNA2, PPM1N, EML2, SERTAD1, RNU2-62P, PFN1, NOXA1, H2AC25, EXD3, ARAP3, HRC, SNORA78, SNORD52, H2AC15, NEMP1, C19orf84, TRAJ47, RNU6-23P, ARVCF, LINC01855, LINC02541, TANGO2,
SNORA64, MIR661, JAK2, BAG6, MIR6855, SLC35B2, TRAJ1, MYL6, STIM1, NFE2, LINC02413, RNF187, SNORD4A, USF1, COPZ1, SNORA10, MIR3150BHG, MIR4653, TXNIP, LINC00184, LIN37, H3C7, ENO3, ILRUN, BAX,
RNA5SP239, APOM, XPO7, MIR3150B, RNF151, ATF5, TAS1R3, DDX39B, MRPL24, MIR4269, ADGRF3, RNU6-189P, DDX39B-AS1, PHF13, TRPT1, ESRRA, CLIC4, TULP2, MNT, ACSL1, TRIM55, AGPAT2, USP39, KMT2B, CATSPERZ,
KLF16, MBD6, TRBC2, DDIT3, TLX2, IL4I1, MIR6076, NUDT22, LINC01960, COQ4, BTBD19, LSM10, SLC25A45, NAA25, RNU5E-6P, H2BC9, CAVIN1, NUP62, ADAT1, TRUB2, RN7SL2, TRAJ48, TMEM273, ZNF764, TRAC,
TMEM150A, MIR4687, ARID3B, ZNF436, CARD19, MAD2L1BP, PREX1, TLE3, RN7SL296P, DNAJB5, LINC00158, DYNLT4, TRPM4, GTPBP2, IFT56, ZNF436-AS1, IL10RA, SERTAD3, SNORD42B, RN7SL709P, MYL12B, MIR5093, KLHL21, ADAMTS14, AGFG1,
VPS37B, UPK2, IRF2BP1, MAFK, CBX8, MIR6726, VSIG10L, DNAJB5-DT, LINC02354, SPAG7, BCL9L, TUT1, ICAM2, MIR616, NDUFB10, RN7SL672P, ITPRIPL2, RAB14, TRAJ49, CARINH, NPPA-AS1, SNORD84, ZNF175, RNU6-487P, STX5,
LINC01023, GPR42, EGLN3-AS1, LINC01970, RN7SL36P, KIAA0513, TBC1D7, SLC9A5, MIR6721, TRIM39-RPP21, TRIB1, VCL, AP1S1, MATN1-AS1, MIR4492, MAN2A2, PLIN2, LINC01353, TNFSF14, DOK2, ZFPM1, HMBS, ENSA, NCOA7-AS1, IL4,
SPAG9, EGFL8, TBL3, LINC01962, SEMA4C, SERPINB6, KCNK4, YWHAQ, B4GALT3, H2AX, IFI6, BICDL2, TRDMT1, MR1, RNU6-563P, ARAP1, AGRN, RPL23A, FDX2, TRAJ50, SYNGAP1, HNRNPA1, CBX5, DMTF1, RHOBTB3,
LTBP3, RNU7-26P, IL1R1, RNU6-9, MIR8085, TNP2, SEPHS2, AGPAT3, PTPRJ, AGPAT5, RN7SKP249, XXYLT1-AS2, TRAF4, HCG18, JARID2-AS1, NUCB1, KLHL6-AS1, HS1BP3-IT1, DCTPP1, SIRT4, RGL2, IER5L, MED16, MCPH1-AS1, CTSC,
LINC00885, ARHGEF19-AS1, FFAR1, LINC02543, CCDC163, MMACHC, RNU7-169P, STARD10, SDC4, RAP2B, CLDN15, MIR5196, MIR6864, RPL3L, ANGPTL6, CSNK1D, HSD11B1, TRIM39, CUTA, SNORD83B, MIR4799, SEMA4A, SPACA4, YWHAG, ANTKMT,
IGSF9, RTN2, JARID2, PDLIM7, SLC1A4, SLC6A9, RAB34, CYRIB, IL1A, FGD6, LTB, RNU6-919P, CIC, HCG17, NACC1, MIR6865, FER, GSK3A, ERI1, METRN, CCNL1, MIR6808, BLK, TRMT1, PCGF1,
MIR6834, WDR46, TMEM44-AS1, PLEK, PFDN6, SNORA80C, TAPBP, RN7SL66P, VEZT, CD44, PLK3, NAT16, TNNT1, RN7SL395P, FAU, CLECL1, RFC2, FFAR3, STAT5B, CRTAP, MRPL49, PTPRC, LINC02363, RNF225, RNU6-1224P,
LINC01992, GSN-AS1, RN7SL215P, MIR6873, SNORA57, ZNF34, MIR6751, SNORD83A, CSKMT, HEY1, ID1, C11orf98, LINC02362, LINC01607, TNFRSF1A, PLEKHF2, SYVN1, FIS1, MYO1D, RN7SL471P, PPT2-EGFL8, HYAL1, ENO1, ENO1-AS1, MIR6784,
PPAN-P2RY11, TRAJ52, PPAN, CD82, TRIM27, PPT2, LIPH, ILK, MAFG, MILIP, MIR4751, GREP1, RRP8, CLVS1, RNF157, TMEM156, MIR3193, FLNC, AP3D1, CELF3, PCYT2, PRRT1, CASS4, HDAC7, ZBED1,
ATXN1L, IST1, IGLV4-69, ZBTB12, DOT1L, PDGFB, SS18, DENND4B, TRIM25, BCL2A1, PRKCB, SIRT7, MIR4754, PTK2, ITGA5, PIK3R5, PLEKHG4, ANKRD13A, DDX47, HYAL3, SEMA3B-AS1, RNU4-90P, AHDC1, NAA80, SEMA3B,
TRBJ2-7, RNU6-548P, TIGD5, LINC01531, RN7SL391P, RPS5, LCP2, FBXL16, B3GALT4, ERF, C5AR1, PXN, HROB, VASP, KIF13B, PDE4C, FAM222B, SERTAD2, RNU6-131P, STX6, NDUFS2, RNU6-565P, HDGF, CLLU1-AS1, MYH9,
SBF2-AS1, TRBJ2-6, PHLDA2, AEN, MIR4648, ANXA4, NACA2, ITGAL, MDS2, ZNHIT2, COG1, TAGAP, TRBJ2-5, WBP2, ALDOA, NUP153, PPOX, RALGDS, SNORD105, LINC02332, HLA-DMA, HAGHL, CCDC78, ERAL1, AGPAT1,
HYAL2, PLTP, MIR6872, TRBJ2-4, BRD2, MBNL1-AS1, RN7SL836P, GYS1, EFEMP2, CREB3L2, MIR6124, RNF5, NPB, PRDX1, GADD45GIP1, RAD23A, KCNC3, RNU5F-1, ADAMTS4, TRBJ2-3, S100A2, RFTN1, RUVBL2, MIR6132, HLA-E,
HOXB4, FOXO3, SNORA60, RN7SL38P, UQCC3, ISG20, MIR10A, SNORA73B, TTC39C, CDC42, TRBJ2-2P, TRAK1, KSR1, AKR1D1, RNU6-304P, LINC00886, PNMT, CLIP1-AS1, MIDEAS, COASY, RN7SL632P, DHRS3, GIT2, MAP1LC3B2, AP2S1,
C2CD2L, BCAT1, ZBTB22, TRBJ2-2, MED15, AIP, H1-6, LPXN, KLHL22, C2, MYL12A, ARHGDIA, TLCD3B, KLHL6, EHMT2, MIR6850, LINC02560, OSTN-AS1, TMEM100, PDIK1L, HSPB1, GSN, RN7SL688P, SNORA71E, TRBJ2-1,
ZFP91, PLA2G2D, ZFP91-CNTF, CYP11A1, TUBB2A, CDC42SE1, WBP4, TRAJ53, EEF1D, EVI2B, RN7SL328P, IRF1, AK1, RAB3A, LAMC1, SESN2, PRM3, TMOD1, GABPB2, KRT15, ELF1, RN7SKP193, MIR4734, CDK6, QTMAN,
VTRNA1-1, SNORA73A, RNU6-949P, SETD1A, SYS1, LINC02038, PLEKHG6, HSD3B7, RHBDD1, H4C3, MIR6833, LSMEM2, C16orf95, RPL8, DAND5, RNU4-27P, SREBF1, JMJD6, ZNF487, METTL23, PLAU, WDR18, TRIM7, LYL1, LBHD1,
SEMA4B, CITED4, ZBTB38, TRAJ54, KLHL5, CDKN1B, VAMP2, SP6, VPS52, DNAJC30, RPS18, TMEM134, SNORD43, UNC13D, GCSAM, RIIAD1, SLC2A1-DT, H2AZ2-DT, SLC2A1, SYS1-DBNDD2, ATP1A1, ZNF584, SSBP3, ORAI2, MIR548C,
GALE, TCAP, PCOLCE-AS1, ZNF526, DEDD2, MGAT5, INPP4A, TNFRSF19, EIF1, GP1BB, DOK3, MIR6758, IFRD2, RNU6-451P, SNHG11, ZNF775, LINC01888, H2AZ2, ISYNA1, GPR19, P4HB, F2RL3, BUD23, PNRC2, RNU6-1248P,
TESK2, VTRNA1-2, ANKRD12, LRRC8B, SACK1C, SNORD105B, HCG15, PTMA, LINC01629, SLAMF7, S100A3, FCRLA, MYB-AS1, MIR185, ADGRE5, SRSF10, SLC25A11, KMT5A, LBX2, TM7SF2, NFKBIE, AVL9, SLC22A4, S100A4, MLLT6,
INPP5F, NDUFV2-AS1, LINC01890, LINC01154, RNU7-107P, RNU2-23P, NPTN, CRB2, ELK4, LSM5, LMNB1, RNU6-817P, POU5F1, KRT19, KDM6B, LMNB1-DT, MAP3K8, PPP3CB, SLC30A1, LINC02028, UFSP1, PPP3CB-AS1, RAB44
